microRNA set: negative regulation of short-term neuronal synaptic plasticity (GO:0048174)
Species: Rattus norvegicus
Database: miEAA, GO Annotations indirect mature

microRNAs (3):
- rno-miR-292-5p
- rno-miR-30a-5p
- rno-miR-30e-5p
